Organism: Homo sapiens
Source: Enrichr library Rummagene transcription factors
Set type: gene sets mined from supplementary tables of open-access papers
Resource: https://rummagene.com/

Genes (26):
NUDT15, CSF1, HES1, LATS2, MDH2, TGM2, NRTN, CCR1, ALDH7A1, NFS1, CD14, HMGA1, TGFB2, TLE3, ARHGEF12, MRPS18B, GRIA2, TFPI2, RPE65, IDH1, JUP, SCD, SIAH2, GATA3, TBCD,
USO1

Gene set: PMC7300082-41598 2020 66556 MOESM11 ESM.xlsx-Supplementary Table 10-NFE2L2 NFE2L2
Study: PMC7300082
